# 18798265-tableS2

Organism: Homo sapiens
Source: Harmonizome dataset GeneSigDB Published Gene Signatures
Set type: PubMedID
Association: gene-PubMedID associations by PubMedID of publication reporting gene signature
Measurement: association by data aggregation

Genes (138):
- ACTR2 (actin related protein 2)
- ADAM9 (ADAM metallopeptidase domain 9)
- ADD3 (adducin 3)
- ADRB2 (adrenoceptor beta 2)
- ALDOA (aldolase, fructose-bisphosphate A)
- AMACR (alpha-methylacyl-CoA racemase)
- ANKRD9 (ankyrin repeat domain 9)
- ANP32A (acidic nuclear phosphoprotein 32 family member A)
- AP1S1 (adaptor related protein complex 1 subunit sigma 1)
- ARHGDIB (Rho GDP dissociation inhibitor beta)
- ASRGL1 (asparaginase and isoaspartyl peptidase 1)
- ATP1A1 (ATPase Na+/K+ transporting subunit alpha 1)
- ATP1B3 (ATPase Na+/K+ transporting subunit beta 3)
- ATP2A2 (ATPase sarcoplasmic/endoplasmic reticulum Ca2+ transporting 2)
- BAD (BCL2 associated agonist of cell death)
- BRD4 (bromodomain containing 4)
- BTG3 (BTG anti-proliferation factor 3)
- CCNA2 (cyclin A2)
- CCNB1 (cyclin B1)
- CD151 (CD151 molecule (Raph blood group))
- CDC14B (cell division cycle 14B)
- CDC20 (cell division cycle 20)
- CDC25C (cell division cycle 25C)
- CDC42 (cell division cycle 42)
- CDCA8 (cell division cycle associated 8)
- CDKN3 (cyclin dependent kinase inhibitor 3)
- CENPA (centromere protein A)
- CFL1 (cofilin 1)
- CIT (citron rho-interacting serine/threonine kinase)
- CRK (CRK proto-oncogene, adaptor protein)
- CSRP1 (cysteine and glycine rich protein 1)
- CST2 (cystatin SA)
- CYP4F8 (cytochrome P450 family 4 subfamily F member 8)
- DBP (D-box binding PAR bZIP transcription factor)
- DIABLO (diablo IAP-binding mitochondrial protein)
- DIRAS2 (DIRAS family GTPase 2)
- DPP3 (dipeptidyl peptidase 3)
- DUSP4 (dual specificity phosphatase 4)
- DYNC2I2 (dynein 2 intermediate chain 2)
- E2F2 (E2F transcription factor 2)
- EFNA1 (ephrin A1)
- EIF4EBP1 (eukaryotic translation initiation factor 4E binding protein 1)
- EIF5A (eukaryotic translation initiation factor 5A)
- ELOVL2 (ELOVL fatty acid elongase 2)
- ELOVL6 (ELOVL fatty acid elongase 6)
- ERG (ETS transcription factor ERG)
- ERH (ERH mRNA splicing and mitosis factor)
- FASN (fatty acid synthase)
- FIGNL1 (fidgetin like 1)
- FKBP1A (FKBP prolyl isomerase 1A)
- FOXM1 (forkhead box M1)
- GATD3 (glutamine amidotransferase class 1 domain containing 3)
- GDF15 (growth differentiation factor 15)
- GHRHR (growth hormone releasing hormone receptor)
- GSR (glutathione-disulfide reductase)
- GULP1 (GULP PTB domain containing engulfment adaptor 1)
- H1-2 (H1.2 linker histone, cluster member)
- H2AC20 (H2A clustered histone 20)
- H2AC6 (H2A clustered histone 6)
- H2AC8 (H2A clustered histone 8)
- H2AX (H2A.X variant histone)
- H2BC11 (H2B clustered histone 11)
- H2BC12 (H2B clustered histone 12)
- H2BC12L (H2B clustered histone 12 like)
- H2BC6 (H2B clustered histone 6)
- H2BC8 (H2B clustered histone 8)
- H2BC9 (H2B clustered histone 9)
- H3C10 (H3 clustered histone 10)
- H3C3 (H3 clustered histone 3)
- H3C4 (H3 clustered histone 4)
- H4C8 (H4 clustered histone 8)
- HLA-DMB (major histocompatibility complex, class II, DM beta)
- HM13 (histocompatibility minor 13)
- HMMR (hyaluronan mediated motility receptor)
- ILF3 (interleukin enhancer binding factor 3)
- IPO7 (importin 7)
- ITGB1 (integrin subunit beta 1)
- KCNS3 (potassium voltage-gated channel modifier subfamily S member 3)
- KIF23 (kinesin family member 23)
- KIF5B (kinesin family member 5B)
- KIFC1 (kinesin family member C1)
- KLK3 (kallikrein related peptidase 3)
- KPNA2 (karyopherin subunit alpha 2)
- LAMA3 (laminin subunit alpha 3)
- LGALS8 (galectin 8)
- LIMD1 (LIM domain containing 1)
- LYPLA1 (lysophospholipase 1)
- MARK2 (microtubule affinity regulating kinase 2)
- MMD (monocyte to macrophage differentiation associated)
- MORF4 (mortality factor 4 (pseudogene))
- MYH13 (myosin heavy chain 13)
- NEDD1 (NEDD1 gamma-tubulin ring complex targeting factor)
- NUSAP1 (nucleolar and spindle associated protein 1)
- OLFM1 (olfactomedin 1)
- P4HA1 (prolyl 4-hydroxylase subunit alpha 1)
- PABPN1 (poly(A) binding protein nuclear 1)
- PCLAF (PCNA clamp associated factor)
- PCNA (proliferating cell nuclear antigen)
- PICALM (phosphatidylinositol binding clathrin assembly protein)
- PKM (pyruvate kinase M1/2)
- PLA1A (phospholipase A1 member A)
- POLA2 (DNA polymerase alpha 2, accessory subunit)
- PRKACB (protein kinase cAMP-activated catalytic subunit beta)
- PSEN1 (presenilin 1)
- PSMC4 (proteasome 26S subunit, ATPase 4)
- PTTG1 (PTTG1 regulator of sister chromatid separation, securin)
- PTTG2 (pituitary tumor-transforming 2)
- RPL8 (ribosomal protein L8)
- RPLP0 (ribosomal protein lateral stalk subunit P0)
- RRM2 (ribonucleotide reductase regulatory subunit M2)
- SCAMP3 (secretory carrier membrane protein 3)
- SHMT1 (serine hydroxymethyltransferase 1)
- SIPA1L1 (signal induced proliferation associated 1 like 1)
- SLC12A7 (solute carrier family 12 member 7)
- SLC25A10 (solute carrier family 25 member 10)
- SLC39A6 (solute carrier family 39 member 6)
- SLPI (secretory leukocyte peptidase inhibitor)
- SNX5 (sorting nexin 5)
- SPAG5 (sperm associated antigen 5)
- TK1 (thymidine kinase 1)
- TMPO (thymopoietin)
- TMPRSS2 (transmembrane serine protease 2)
- TOP1 (DNA topoisomerase I)
- TPM3 (tropomyosin 3)
- TPX2 (TPX2 microtubule nucleation factor)
- TUBB (tubulin beta class I)
- TUBG1 (tubulin gamma 1)
- TXNIP (thioredoxin interacting protein)
- UBA2 (ubiquitin like modifier activating enzyme 2)
- UBC (ubiquitin C)
- UBE2C (ubiquitin conjugating enzyme E2 C)
- UBE2E1 (ubiquitin conjugating enzyme E2 E1)
- UBE2G1 (ubiquitin conjugating enzyme E2 G1)
- XPOT (exportin for tRNA)
- YAP1 (Yes1 associated transcriptional regulator)
- YBX3 (Y-box binding protein 3)
- YWHAZ (tyrosine 3-monooxygenase/tryptophan 5-monooxygenase activation protein zeta)
- ZBTB10 (zinc finger and BTB domain containing 10)

Study: PMID:18798265
Link: http://genesigdb.org/genesigdb/signaturedetail.jsp?signatureId=18798265-tableS2
